# neurotransmitter receptor activity

Organism: Rattus norvegicus
Source: Gene Ontology annotations
Aspect: molecular function
Evidence codes: IBA biological aspect of ancestor; IDA direct assay; IEA electronic annotation; NAS non-traceable author statement

Combining with a neurotransmitter and transmitting the signal to initiate a change in cell activity.

Genes annotated directly (3):
- Htr7 (5-hydroxytryptamine receptor 7): enables, IDA PMID:8394362; IBA
- Grin3b (glutamate ionotropic receptor NMDA type subunit 3B): enables, IDA PMID:11823786
- Gabrb1 (gamma-aminobutyric acid type A receptor subunit beta1): enables, IEA

Genes annotated directly: enables, IBA (16):
Drd1, Drd4, Hrh2, Hrh3, Hrh4, Htr1a, Htr1b, Htr1d, Htr1f, Htr2a, Htr2b, Htr2c, Htr4, Htr5a, Htr5b, Htr6

Complexes and other annotated entities (3):
- GABA-B receptor complex: enables, IDA PMID:21063387
- GABA-A receptor, alpha6-beta3-delta: enables, NAS PMID:34417930
- GABA-A receptor, alpha6-beta2-delta: enables, NAS PMID:34417930

Further genes annotated to more specific terms (77):
- Adrb1 (adrenoceptor beta 1)
- Anxa9 (annexin A9)
- Chrm1 (cholinergic receptor, muscarinic 1)
- Chrm2 (cholinergic receptor, muscarinic 2)
- Chrm3 (cholinergic receptor, muscarinic 3)
- Chrm4 (cholinergic receptor, muscarinic 4)
- Chrm5 (cholinergic receptor, muscarinic 5)
- Chrna1 (cholinergic receptor nicotinic alpha 1 subunit)
- Chrna10 (cholinergic receptor nicotinic alpha 10 subunit)
- Chrna2 (cholinergic receptor nicotinic alpha 2 subunit)
- Chrna3 (cholinergic receptor nicotinic alpha 3 subunit)
- Chrna4 (cholinergic receptor nicotinic alpha 4 subunit)
- Chrna5 (cholinergic receptor nicotinic alpha 5 subunit)
- Chrna6 (cholinergic receptor nicotinic alpha 6 subunit)
- Chrna7 (cholinergic receptor nicotinic alpha 7 subunit)
- Chrna9 (cholinergic receptor nicotinic alpha 9 subunit)
- Chrnb1 (cholinergic receptor nicotinic beta 1 subunit)
- Chrnb2 (cholinergic receptor nicotinic beta 2 subunit)
- Chrnb3 (cholinergic receptor nicotinic beta 3 subunit)
- Chrnb4 (cholinergic receptor nicotinic beta 4 subunit)
- Chrnd (cholinergic receptor nicotinic delta subunit)
- Chrne (cholinergic receptor nicotinic epsilon subunit)
- Chrng (cholinergic receptor nicotinic gamma subunit)
- Drd2 (dopamine receptor D2)
- Drd3 (dopamine receptor D3)
- Drd5 (dopamine receptor D5)
- Gabbr1 (gamma-aminobutyric acid type B receptor subunit 1)
- Gabra1 (gamma-aminobutyric acid type A receptor subunit alpha 1)
- Gabra2 (gamma-aminobutyric acid type A receptor subunit alpha 2)
- Gabra3 (gamma-aminobutyric acid type A receptor subunit alpha 3)
- Gabra4 (gamma-aminobutyric acid type A receptor subunit alpha 4)
- Gabra5 (gamma-aminobutyric acid type A receptor subunit alpha 5)
- Gabra6 (gamma-aminobutyric acid type A receptor subunit alpha6)
- Gabrb2 (gamma-aminobutyric acid type A receptor subunit beta 2)
- Gabrb3 (gamma-aminobutyric acid type A receptor subunit beta 3)
- Gabrd (gamma-aminobutyric acid type A receptor subunit delta)
- Gabre (gamma-aminobutyric acid type A receptor subunit epsilon)
- Gabrg1 (gamma-aminobutyric acid type A receptor subunit gamma 1)
- Gabrg2 (gamma-aminobutyric acid type A receptor subunit gamma 2)
- Gabrg3 (gamma-aminobutyric acid type A receptor subunit gamma 3)
- Gabrp (gamma-aminobutyric acid type A receptor subunit pi)
- Gabrq (gamma-aminobutyric acid type A receptor subunit theta)
- Gabrr1 (gamma-aminobutyric acid type A receptor subunit rho 1)
- Gabrr2 (gamma-aminobutyric acid type A receptor subunit rho 2)
- Gabrr3 (gamma-aminobutyric acid type A receptor subunit rho3)
- Glra1 (glycine receptor, alpha 1)
- Glra2 (glycine receptor, alpha 2)
- Glra3 (glycine receptor, alpha 3)
- Glra4 (glycine receptor alpha 4)
- Glrb (glycine receptor, beta)
- Gpr158 (G protein-coupled receptor 158)
- Gria1 (glutamate ionotropic receptor AMPA type subunit 1)
- Gria2 (glutamate ionotropic receptor AMPA type subunit 2)
- Gria3 (glutamate ionotropic receptor AMPA type subunit 3)
- Gria4 (glutamate ionotropic receptor AMPA type subunit 4)
- Grid1 (glutamate ionotropic receptor delta type subunit 1)
- Grid2 (glutamate ionotropic receptor delta type subunit 2)
- Grik1 (glutamate ionotropic receptor kainate type subunit 1)
- Grik2 (glutamate ionotropic receptor kainate type subunit 2)
- Grik3 (glutamate ionotropic receptor kainate type subunit 3)
- Grik4 (glutamate ionotropic receptor kainate type subunit 4)
- Grik5 (glutamate ionotropic receptor kainate type subunit 5)
- Grin1 (glutamate ionotropic receptor NMDA type subunit 1)
- Grin2a (glutamate ionotropic receptor NMDA type subunit 2A)
- Grin2b (glutamate ionotropic receptor NMDA type subunit 2B)
- Grin2c (glutamate ionotropic receptor NMDA type subunit 2C)
- Grin2d (glutamate ionotropic receptor NMDA type subunit 2D)
- Grin3a (glutamate ionotropic receptor NMDA type subunit 3A)
- Grm1 (glutamate metabotropic receptor 1)
- Htr3a (5-hydroxytryptamine receptor 3A)
- Htr3b (5-hydroxytryptamine receptor 3B)
- Kctd12 (potassium channel tetramerization domain containing 12)
- Kctd12b (potassium channel tetramerization domain containing 12b)
- Kctd16 (potassium channel tetramerization domain containing 16)
- Kctd8 (potassium channel tetramerization domain containing 8)
- Lrrc15 (leucine rich repeat containing 15)
- Tspo (translocator protein)

Identifier: GO:0030594
Parent terms: is a signaling receptor activity
Child terms with annotated genes: benzodiazepine receptor activity (3); transmitter-gated channel activity (60); postsynaptic neurotransmitter receptor activity (27); G protein-coupled neurotransmitter receptor activity (15)
